Gene list: Gangliocytoma
Species: Homo sapiens
Database: Enrichr library Rare Diseases GeneRIF Gene Lists
Set type: genes associated with a disease
Resource: https://www.ncbi.nlm.nih.gov/gene/about-generif

Genes (57):
NCAM1, MYCN, ENG, SMAD9, PTHLH, ADCYAP1, SHH, CXCL13, BIRC5, SDHC, TFAP2B, SDHB, MMP14, PTEN, TSC1, ANG, RASSF5, CXCR5, WT1, PHOX2B, SDHA, ALK, EGFR, STK11, DKK3,
C9orf72, TP53, SDHD, DLK1, CASR, MKI67, GATA3, SERPINF1, VIP, RECK, SFN, VEGFA, CD44, GNAS, CADM1, SOD2, PDPN, PTBP1, CCND1, SMAD4, AKT1, LAPTM5, CDK4, RET, ERBB3,
SOD1, HRAS, TH, TNFSF10, TGFBR3L, LGALS3, BMPR1A
